# ZSCAN30 (zinc finger and SCAN domain containing 30)

Organism: Homo sapiens
Source: ChEA3, ARCHS4 co-expression library
Content: the 300 genes whose expression follows the factor's most closely across public RNA-seq samples

Co-expressed genes (300):
FRK, TMEM212, INTU, HTN1, ADAM32, CFAP69, RPAP2, FBXO15, CCDC122, MIPOL1, FAM228B, FSIP2, WDPCP, ASTN2, ATP9B, SHISA9, TMEM182, SULT1B1, CCDC125, KIAA1328, ASB3, CCDC169, ADAMTSL3, CLN5, WTIP,
GADL1, TIGD1, KCNV1, ODF2L, NEDD4, CYSLTR1, SPTLC3, B4GALNT2, SRD5A1, ZNF471, NXNL2, ACOT11, TEX9, BLOC1S6, PCDHA4, AKR1B15, CCDC144A, TRAPPC3L, MYLK3, LDHAL6CP, FGF13, CYP46A1, TPH2, ZNF670-ZNF695, TMEM45A,
SZT2, REXO1L1P, SFT2D2, POTEC, TCAF2, SPATA6L, INO80C, CFAP54, ZNF37A, FCRL5, MYORG, ZNF37BP, APOL4, TTC7B, EPPIN, IGFL4, ABCA9, MORC4, KCNE4, STK33, CAPS2, RASEF, KCNB1, MCF2L2, EFCAB6,
ATP10B, OLA1P3, PARP15, HTN3, ORC4, HELB, HTRA4, HNRNPA1P54, GRAMD4P3, ATXN3, ABCC9, ANKRD20A3P, ZNF519, TCTN1, PUS7L, ZNF562, ANKRD36BP2, GALR1, ERVW-1, HLA-DQA1, PEAK1, UNC80, DDHD1, EFHC1, CYB5R4,
CYB5R5, XRCC2, DNAJC10, GLIPR1L2, GSTO2, KIR3DX1, POU5F2, CCDC30, ZDHHC15, GPR137C, FAM221A, CCDC144BP, ANKRD20A8P, TOGARAM2, KYNU, DYNAP, SHC4, DELEC1, ASPA, XAF1, TBC1D32, CYP3A5, EFCAB3, WHAMMP3, DPY19L2P2,
ALPK1, EYS, CCDC90B, SLFN12L, RDH16, KPNA5, ZNF280D, EFCAB12, SLC22A25, MAB21L3, LCLAT1, ZNF480, SLC14A2, EPB41L4A, ZNF445, MGAT4C, TMC2, ANKRD20A19P, KIAA2012, PKD1L2, FAM47E, TTC34, PATE4, ANKLE1, CA5A,
ZNF780A, UGGT2, ZBTB8B, MPV17L, OR11A1, SCART1, PPIAL4G, ZNF891, KLRD1, ASB4, ZNF793, IQCF3, USP33, GNRHR2, TBC1D8B, DMAC2L, ALG11, CFLAR, PPP5D1P, LHFPL5, PRDM5, GSG1, HLA-L, AP4S1, ACBD7,
OR4A14P, ZNF26, CECR7, NEGR1, PGBD2, SHPRH, METTL21A, AGO3, SKINT1L, OPHN1, ZNF774, C2CD3, TEX35, WHAMMP2, RPS6KA5, VPS13B, PCSK5, CMSS1, SLC35E3, KLF8, PGM5P2, PACRGL, MBD5, NPAP1, ZNF431,
CA5B, WFDC1, GK5, FER, RILPL1, FAM111B, MAGI2, CRYBB2P1, REV3L, STARD8, FOXL2NB, MTO1, ARHGAP28, PRDM7, SLC27A5, CCDC148, CNKSR3, SULT1C5P, CFAP92, SLC9A4, RILPL2, ZNF621, CDKL5, CEP43, LRRC57,
HYKK, GOLGA2P5, ZNF382, TSLIG3C, XKR9, HSD17B2, TMEM192, CSPG4P12, STK3, ATP5F1AP10, NPFFR1, ROCK1P1, FAM227A, BCAS4, REL, MED9, UTS2B, NOS1, GYG2P1, NFX1, TPTEP1, KIF6, SUCLG2P4, ZNF506, OR7D2,
SBSPON, SPINK9, GTF2IP7, OPRM1, TCEANC2, ADAMTS16, ZNF713, ARL17A, KCNC4, NAV3, CNTNAP3B, GSTM2, DCDC1, DRC8, RBM28, N4BP2L2, TRIM73, TCF23, GLB1L3, PLEKHA5, USP8, HCAR1, INSL6, GTF2IRD2, CCDC171,
ZNF8, U2AF2, ZNF667, SFXN2, IRAK1BP1, TRMT9B, HINFP, POLR2J3, GABPB2, CFAP221, ZBTB37, RGPD5, RNFT2, ANKEF1, FAM120C, RGSL1, CDC27P1, FGGY, L2HGDH, OPRD1, APH1A, ADCY2, PPIP5K2, ZNF829, LRRC74B
